Organism: Caenorhabditis elegans
Source: WormEnrichr library Phenotypes WormBase 2018
Set type: genes associated with a phenotype

Genes (15):
aip-1, bre-2, bre-4, bre-5, lec-8, lrk-1, mdt-15, mop-25.3, pcs-1, pmk-1, sek-1, skn-1, smf-2, T27C10.8, vha-10

Gene set: organism toxic chemical response variant WBPhenotype:0001379
